Organism: Caenorhabditis elegans
Source: WormEnrichr library GO Biological Process 2018
Set type: genes annotated to a Gene Ontology biological process

Genes (11):
dpy-26 dpy-27 dpy-30 fox-1 mix-1 sdc-1 sdc-2 sdc-3 sea-1 sex-1 xol-1

Gene list: dosage compensation by hypoactivation of X chromosome (GO:0042464)
